# Regulation of Nitric Oxide Biosynthetic Process (GO:0045428)

Organism: Homo sapiens
Source: Enrichr library GO Biological Process 2026
Set type: genes annotated to a Gene Ontology biological process
Resource: http://www.geneontology.org/

Genes (46):
HBB, KHSRP, IFNG, INSR, ESR1, CAV1, TNF, RAC1, GLA, KLF4, PKD2, IL1B, AGXT2, NFATC3, DDAH2, TLR6, JAK2, ROCK2, ZC3H12A, CLEC7A, GCHFR, EDN1, SIRPA, CLU, ASL,
HSP90AB1, PTGS2, TLR4, KLF2, CD47, HSP90AA1, OPRM1, CD36, CX3CR1, PIK3CB, ASS1, SMAD3, ATP2B4, AKT1, NOSIP, P2RX4, APOE, DDAH1, APP, PTGIS, NOS1AP
